Set: GI1
Species: Homo sapiens
Database: Harmonizome dataset CCLE Cell Line Gene CNV Profiles
Description: A immortal human brain-derived cell line cell that has the characteristics: Human glioma separated from gliosarcoma. (Cell Line Ontology, CLO_0050634)
Set type: cell line
Association: gene-cell line associations by copy number variation of gene across cell lines
Measurement: copy number variation by microarray

High copy number (198):
PIGK AK5 ZZZ3 PTGFRN ST6GALNAC5 USP33 MYSM1 OMA1 JUN-DT TACSTD2 JUN HSD52 C1orf87 HOOK1 CYP2J2 MIR4711 SNUPN PTPN9 SIN3A SEMA5A ADORA3 WRN CFP SYN1 ELK1
PCDH11Y CEP112 TGIF2LY DPP6 PGBD4 EMC7 GREM1 ATP6V0E2 ATP6V0E2-AS1 LCMT2 TGM7 MAPDA TGM5 ZSCAN29 EPB42 TMEM62 CCNDBP1 ZNF862 TUBGCP4 ATP8B1 KCTD19 ZDHHC1 TPPP3 AVEN CHRM5
TP53BP1 LOC285692 FMN1 LRRC36 ELL3 MIR1282 SERF2-C15ORF63 SERF2 HYPK MFAP1 SERINC4 MAP1A GOLM2 SCG5 PDIA3 PIN4P1 WDR76 CATSPER2P1 GOLGA8EP FBXO22-AS1 FBXO22 NRG4 CIMAP1C MIR4313 DNM1P35 TTTY22
FRMD5 HERC2P7 TMEM266 ETFA ADRA1A BNIP3L FZD3 PNMA2 PPP2R2A DPYSL2 KCTD9 DOCK5 ESCO2 PPIP5K1 PBK MIR4288 FBXO16 ATP6V1C1 CDCA2 FGGY GNRH1 CSPG4 SNX33 INTS9 EXTL3
EBF2 MIR4287 SCARA5 PNOC NUGGC ELP3 ZNF395 CHRNA2 HMBOX1 MIR548A3 AZIN1 UBE2Q2 IMP3 SCARA3 ARHGAP11A DUSP4 MIR3148 SARAF CCDC25 DCTN6 STMN4 TRIM35 MIR3622A MIR3622B PURG
NEDD4 TEX15 PTK2B SMIM18 GTF2E2 MBOAT4 LEPROTL1 UBXN8 KIF13B GSR PPP2CB LINC02209 DEFA3 CLU AQP9 PYGO1 DUSP26 RBPMS-AS1 RNF122 NTNG1 PRTG TSPAN3 DEFT1P2 DEFT1P ADAM10
VAV3 LOC253044 LINGO1 LINC00597 PSTPIP1 POFUT3 MAK16 RBPMS TTI2 LINC00589 OR4C45 CKMT1B LIPC NRG1-IT3 DEFA1B DEFA1 HMG20A RBMY1A3P RBMY3AP CES1 RALYL STRC EPHX2 GLCE PEAK1
DEFB109A SRY XGY2 ZFY RPS4Y1 LINC00278 EEF1DP3 NEIL1 MIR631 MAN2C1 COMMD4 GOLGA6D GOLGA6C PRMT2IP ZDHHC14 INTS10 LPL ATP6V1B2 LZTS1 LZTS1-AS1 PPCDC SCAMP5

Low copy number (103):
TNIP3, VAT1L, IFT43, TGFB3, ANKRD31, NTRK1, GSTO2, SYNJ2, ZNF878, PLEKHA7, ESR1, DELEC1, CIMIP5, NBDY, KIR3DL2, TMPRSS11E, CYP24A1, TMEM108, ZNF844, PLA2G4F, DPH6-DT, ABCA4, FREM2, AMPH, SORCS3,
IGSF9B, NMNAT2, MIR548W, BBS9, NTNG2, NCBP2AS2, NCBP2, PIGZ, HYDIN, METRNL, LOC286359, LOC727924, ZNF185, PDE10A, ITGA9, TUBBP5, HCP5, HCG26, SLC25A21, MICA, ACAD8, THYN1, VPS26B, JAM3, GSEC,
GLB1L3, NCAPD3, B3GAT1, PDCD6, AHRR, DCPS, EIF5AL1, LRRC14B, GLB1L2, PLEKHG4B, LOC100128239, WDR7, B3GAT1-DT, APOBEC3A, CMIP, ESAM, VSIG2, NRGN, FLNC, SDHA, CCDC127, DUBR, MSANTD2, RYR3, PANX3,
FYRD1, SIAE, OR8B12, OR8A1, OAS1, LHX5, CFAP73, SLC8B1, RITA1, DRC10, DDX54, TPCN1, LINC00971, SDSL, SDS, RASAL1, KRT19, KRT15, ADAMTS15, DTX1, OAS3, RPH3A, OAS2, PLBD2, SV2C,
ZBTB44, AXDND1, ST14
